GO term: box H/ACA snoRNA binding
Species: Gallus gallus
Database: Gene Ontology annotations
Description: Binding to a box H/ACA small nucleolar RNA.
Identifier: GO:0034513
Parent terms: is a snoRNA binding
Aspect: molecular function
Evidence codes: IEA electronic annotation

Genes annotated directly (1):
- DKC1 (dyskerin pseudouridine synthase 1): enables, IEA
